Organism: Candidozyma auris
Source: Gene Ontology annotations
Aspect: molecular function
Evidence codes: IEA electronic annotation

Genes annotated directly: enables, IEA (4):
B9J08_002048, B9J08_003115, B9J08_003856, B9J08_005250

GO term: cyclin-dependent protein serine/threonine kinase activator activity
Binds to and increases the activity of a cyclin-dependent protein serine/threonine kinase.
Identifier: GO:0061575
Parent terms: is a cyclin-dependent protein serine/threonine kinase regulator activity; is a protein serine/threonine kinase activator activity
